ovary tertiary follicle
Mus musculus, Alliance of Genome Resources curated wild-type expression

Identifier: EMAPA:30763
Parent terms: is a ovary antral follicle
Child terms with annotated genes: oocyte of tertiary follicle (20); follicle cell of tertiary follicle (20); theca of tertiary follicle (2)
Aspect: anatomical structure

Genes expressed here (6):
- Arid3a (AT-rich interaction domain 3A): (TS28, RNA in situ)
- Aspm (abnormal spindle microtubule assembly): (TS28, RNA in situ) PMID:12351193
- Col6a1 (collagen, type VI, alpha 1): (TS28, RNA in situ)
- Kpna2 (karyopherin subunit alpha 2): (TS28, RNA in situ)
- Myh11 (myosin, heavy polypeptide 11, smooth muscle): (TS28, RNA in situ)
- Wt1 (WT1 transcription factor): (TS28, RNA in situ)

Further genes annotated to more specific terms (28):
Ldhc Nlrp14 Bbs7 Folr1 B4galt2 Gata4 Sebox Ncoa2 Camta1 Amh Rab23 Lrrc17 Nr5a2 Foxl2 Unc5c Elavl2 Rnf24 Tgfbr3 Npm1 Ralgds Npm2 Sycp2l Amfr Slc39a10 Casp3
Zfp69 Npm3 Cpt1b
